Junctional Epidermolysis Bullosa 1A, Intermediate
Rattus norvegicus, Rat Genome Database disease ontology annotations

Identifier: DOID:9000850
Synonyms: JEB1A; junctional epidermolysis bullosa 1A, generalized intermediate; junctional epidermolysis bullosa 1A, non-Herlitz type
Parent terms: is a junctional epidermolysis bullosa non-Herlitz type
Evidence codes: ISO sequence orthology

Genes annotated directly (4):
- Col17a1 (collagen type XVII alpha 1 chain): ISO from ClinVar PMID:12813757
- Lama3 (laminin subunit alpha 3): ISO from ClinVar PMID:10366601
- Lamb3 (laminin subunit beta 3): ISO from OMIM; ISO from ClinVar PMID:10577906
- Lamc2 (laminin subunit gamma 2): ISO from ClinVar PMID:25741868
